RNAiScreen 22143885
Mus musculus, Enrichr library ESCAPE

Study: PMID:22143885
Set type: gene sets from embryonic stem cell studies: binding targets, perturbation responses, interactions and screen hits
Resource: http://www.maayanlab.net/ESCAPE/

Genes (12):
- Pitrm1 (pitrilysin metallepetidase 1)
- Afdn (afadin, adherens junction formation factor)
- Ptpn11 (protein tyrosine phosphatase, non-receptor type 11)
- Abca12 (ATP-binding cassette, sub-family A member 12)
- G0VN5
- Ca3 (carbonic anhydrase 3)
- Styxl2 (serine/threonine/tyrosine interacting like 2)
- Ccdc122 (coiled-coil domain containing 122)
- Ephb4 (Eph receptor B4)
- Fbxl12 (F-box and leucine-rich repeat protein 12)
- Capn10 (calpain 10)
- SISM
